# intracellular water homeostasis

Organism: Escherichia coli K-12
Source: Gene Ontology annotations
Aspect: biological process
Evidence codes: EXP inferred from experiment; IBA biological aspect of ancestor; IMP mutant phenotype

A homeostatic process involved in the maintenance of a steady state level of water within a cell.

Genes annotated directly (4):
- mscL (large conductance mechanosensitive channel): acts upstream of or within, EXP PMID:10202137
- mscK (potassium dependent, small conductance mechanosensitive channel): acts upstream of or within, IMP PMID:11985727 | involved in, IBA
- mscS (small conductance mechanosensitive channel MscS): acts upstream of or within, IMP PMID:10202137
- aqpZ (water channel AqpZ): involved in, IMP PMID:10400575; IMP PMID:9520416

Identifier: GO:0009992
Synonyms: cellular water homeostasis
Parent terms: is a cell volume homeostasis; is a intracellular chemical homeostasis
